Organism: Homo sapiens
Source: Harmonizome dataset DrugBank Drug Targets
Set type: drug
Association: protein-drug associations by manual literature curation
Measurement: association by literature curation

Genes (19):
- GABRA1 (gamma-aminobutyric acid type A receptor subunit alpha1)
- GABRA2 (gamma-aminobutyric acid type A receptor subunit alpha2)
- GABRA3 (gamma-aminobutyric acid type A receptor subunit alpha3)
- GABRA4 (gamma-aminobutyric acid type A receptor subunit alpha4)
- GABRA5 (gamma-aminobutyric acid type A receptor subunit alpha5)
- GABRA6 (gamma-aminobutyric acid type A receptor subunit alpha6)
- GABRB1 (gamma-aminobutyric acid type A receptor subunit beta1)
- GABRB2 (gamma-aminobutyric acid type A receptor subunit beta2)
- GABRB3 (gamma-aminobutyric acid type A receptor subunit beta3)
- GABRD (gamma-aminobutyric acid type A receptor subunit delta)
- GABRE (gamma-aminobutyric acid type A receptor subunit epsilon)
- GABRG1 (gamma-aminobutyric acid type A receptor subunit gamma1)
- GABRG2 (gamma-aminobutyric acid type A receptor subunit gamma2)
- GABRG3 (gamma-aminobutyric acid type A receptor subunit gamma3)
- GABRP (gamma-aminobutyric acid type A receptor subunit pi)
- GABRQ (gamma-aminobutyric acid type A receptor subunit theta)
- GABRR1 (gamma-aminobutyric acid type A receptor subunit rho1)
- GABRR2 (gamma-aminobutyric acid type A receptor subunit rho2)
- GABRR3 (gamma-aminobutyric acid type A receptor subunit rho3)

Gene set: Estazolam
A triazolo[4,3-a][1,4]benzodiazepine having a phenyl group at position 6 and a chloro substituent at position 8. A short-acting benzodiazepine with general properties similar to diazepam, it is given by mouth as a hypnotic in the short-term management of insomnia. (Chemical Entities of Biological Interest Ontology, CHEBI_4858)
Link: http://www.drugbank.ca/drugs/DB01215
